Organism: Sus scrofa
Source: Gene Ontology annotations
Aspect: molecular function
Evidence codes: IEA electronic annotation

Genes annotated directly: enables, IEA (4):
DROSHA, ETV3, POT1, SMAD5

GO term: DEAD/H-box RNA helicase binding
Binding to a DEAD/H-box RNA helicase.
Identifier: GO:0017151
Parent terms: is a enzyme binding
